Gene set: Auricular Swelling
Species: Homo sapiens
Database: Harmonizome dataset DisGeNET Gene-Phenotype Associations
Link: https://www.disgenet.org/browser/0/1/0/C0549297
Set type: phenotype
Association: gene-phenotype associations curated from genetic association studies
Measurement: genetic association by data aggregation from genome-wide association and other genetic association studies

Genes (48):
- AHSA1 (activator of HSP90 ATPase activity 1)
- AIMP2 (aminoacyl tRNA synthetase complex interacting multifunctional protein 2)
- CCL11 (C-C motif chemokine ligand 11)
- CCL2 (C-C motif chemokine ligand 2)
- CCL24 (C-C motif chemokine ligand 24)
- CCL5 (C-C motif chemokine ligand 5)
- CCR2 (C-C motif chemokine receptor 2)
- CRK (CRK proto-oncogene, adaptor protein)
- CTSB (cathepsin B)
- CXCL1 (C-X-C motif chemokine ligand 1)
- CXCL10 (C-X-C motif chemokine ligand 10)
- CXCL2 (C-X-C motif chemokine ligand 2)
- CXCL8 (C-X-C motif chemokine ligand 8)
- CXCL9 (C-X-C motif chemokine ligand 9)
- FOXP3 (forkhead box P3)
- GRAP2 (GRB2 related adaptor protein 2)
- HDC (histidine decarboxylase)
- HSPA4 (heat shock protein family A (Hsp70) member 4)
- ICAM1 (intercellular adhesion molecule 1)
- IFNG (interferon gamma)
- IL19 (interleukin 19)
- IL1A (interleukin 1 alpha)
- IL1B (interleukin 1 beta)
- IL2 (interleukin 2)
- IL23A (interleukin 23 subunit alpha)
- IL2RA (interleukin 2 receptor subunit alpha)
- IL33 (interleukin 33)
- IL4 (interleukin 4)
- IL6 (interleukin 6)
- IL9 (interleukin 9)
- ISG20 (interferon stimulated exonuclease gene 20)
- MAPK1 (mitogen-activated protein kinase 1)
- MAPK14 (mitogen-activated protein kinase 14)
- NQO1 (NAD(P)H quinone dehydrogenase 1)
- P2RX7 (purinergic receptor P2X 7)
- PLCD1 (phospholipase C delta 1)
- POLDIP2 (DNA polymerase delta interacting protein 2)
- PTGS2 (prostaglandin-endoperoxide synthase 2)
- RNF19A (ring finger protein 19A, RBR E3 ubiquitin protein ligase)
- RTL1 (retrotransposon Gag like 1)
- SETMAR (SET and mariner transposase domain methyltransferase)
- SLC17A5 (solute carrier family 17 member 5)
- STAT6 (signal transducer and activator of transcription 6)
- TLR3 (toll like receptor 3)
- TNF (tumor necrosis factor)
- TREX2 (three prime repair exonuclease 2)
- TXN (thioredoxin)
- WDR26 (WD repeat domain 26)
